# female breast cancer

Organism: Rattus norvegicus
Source: Rat Genome Database disease ontology annotations
Evidence codes: ISO sequence orthology

A breast cancer that develops from breast tissue in females.

Genes annotated directly (9):
- Atm (ATM serine/threonine kinase): susceptibility, ISO PMID:30303537
- Chek2 (checkpoint kinase 2): susceptibility, ISO PMID:30303537
- Ctcf (CCCTC-binding factor): disease progression, ISO PMID:32435142
- Fanci (FA complementation group I): susceptibility, ISO PMID:30303537
- Fes (FES proto-oncogene, tyrosine kinase): onset, ISO PMID:15867340
- Mast1 (microtubule associated serine/threonine kinase 1): susceptibility, ISO PMID:30303537
- Palb2 (partner and localizer of BRCA2): susceptibility, ISO PMID:30303537
- Polh (DNA polymerase eta): susceptibility, ISO PMID:30303537
- Rtel1 (regulator of telomere elongation helicase 1): susceptibility, ISO PMID:30303537

Further genes annotated to more specific terms (1):
Fgfr2

Identifier: DOID:0050671
Parent terms: is a breast cancer
Child terms with annotated genes: female breast carcinoma (1)
